Single cell expression cluster 27: Non-specific - Cell proliferation
Homo sapiens, Human Protein Atlas

Genes (244):
TACC3 CENPK PRC1 TTF2 RBL1 BARD1 CDCA8 NCAPD3 IQGAP3 PLK1 CENPM AURKB BUB3 NDC1 UBE2C CKS1B HJURP DTL POLQ ZNF93 CHAF1B ZWINT ORC6 DEPDC1 WDR62
KNL1 CCNB2 INCENP PRG3 RUMY3 HAUS8 SPC24 PCNA CENPE FANCA MELK FOXM1 BIRC5 DUT DIAPH3 CEP192 PARP2 PIMREG SUV39H1 E2F7 RMI1 PLK4 CNTROB NUSAP1 HMGN2
NUF2 NCAPD2 DBF4B FAM111A NCAPH2 SPDL1 PKMYT1 PIF1 TUBA1B KIF20B KIF23 HMMR FANCI SNRPD1 HMGXB4 BORA KIF24 CENPW RAD51AP1 CSE1L HELLS TPX2 CDCA7 TRAIP SKA2
KNTC1 CIT KIF14 TYMS CENPL ATAD2 PTTG1 RAD51 BCL2L12 FANCD2 NUP107 AURKA ANP32B DNA2 PARPBP ARHGAP11B MIS18A NEIL3 STMN1 RUMY2 ASPM TTK TK1 DSN1 CEP295
SMC4 NDC80 KPNA2 SNRNP25 HMGB1 CDC25B NUDT15 LSM4 LIN9 CHEK1 MXD3 RRM2 CDCA5 MAGOHB ZNF724 TOP2A FANCB CEP55 DMAC2 POLD1 STIL NCAPG HMGN1 EXOSC8 CDT1
NCAPH ZGRF1 CENPN RFC2 CCNF USP1 RACGAP1 SHCBP1 ZNF367 MTG1 TROAP RNASEH2A POLD3 RNF26 CIP2A TICRR KIF18A SNRPG KIFC1 CDCA2 DEK CENPF POC1A SNRPA SAPCD2
WDR76 NUDT1 CCDC34 PHF19 TMPO FIGNL1 RUMY4 RCCD1 ECT2 BRCA1 BAZ1B NCAPG2 RFC4 MCM7 CDKN2C MZT1 XPO1 KNSTRN CDC25C UBE2T CHEK2 MAD2L1 SUZ12 RFC5 NUP37
HIRIP3 CDCA3 NUCKS1 H2AZ1 SMC2 CKAP2L DNAJC9 HAUS1 SIGMAR1 SMC1A NSD2 DTYMK ANP32E DEPDC1B SGO1 CKAP5 DLGAP5 ARHGAP33 MTBP CDC20 FBXO5 PSRC1 BUB1 SSRP1 RAD54B
MPHOSPH9 COMMD4 RFWD3 RAD21 ANLN SASS6 CKAP2 KIF18B DDX39A KIF4A DSCC1 BRCA2 CENPA CCNA2 HP1BP3 EZH2 GTSE1 CDK1 RRM1 KIF20A KIF11 FANCG CENPI UHRF1 BRIP1
ATP8B3 LIG1 BUB1B MKI67 E2F8 RANBP1 ENSG00000265303 PPIH RECQL4 SHMT2 CDCA4 RBM15 H2AZ2 RAD51C NEMP1 SKA3 PRR11 CENPQ KIF15
